Organism: Mus musculus
Source: MSigDB 2026.2.Mm, Mammalian Phenotype Ontology

Members (9):
Gys2, Mgam, Hmgb1, Phkb, Gbe1, Nhlrc1, Cebpb, Prkab2, Pitpna

Gene list: MP_DECREASED_GLYCOGEN_CATABOLISM_RATE
decreased breakdown of this highly branched polysaccharide composed of glucose subunits; glycogen is the major carbohydrate storage form in the body
Exact source: MP:0002715
